Organism: Saccharomyces cerevisiae S288C
Source: Alliance of Genome Resources disease annotations
Evidence codes: IEA electronic annotation

Associated genes (1):
- YVC1 (Yvc1p): implicated via orthology, IEA based on TRPV4 (Hsa)

Disease: scapuloperoneal spinal muscular atrophy
A motor neuron disease characterized by progressive scapuloperoneal atrophy and weakness, laryngeal palsy, congenital absence of muscles and in some cases developmental abnormalities of the bones that has material basis in heterozygous mutation in the TRPV4 gene on chromosome 12q24.11.
Identifier: DOID:0111552
Synonyms: neurogenic scapuloperoneal amyotrophy, New England type; scapuloperoneal form of spinal muscular atrophy; scapuloperoneal neuronopathy; spinal muscular atrophy, scapuloperoneal form; SPSMA
Parent terms: is a autosomal dominant disease; is a spinal muscular atrophy
